# dopamine signaling pathway via D2 family of receptors

Organism: Rattus norvegicus
Source: Rat Genome Database Pathway Ontology annotations
Evidence codes: IEP expression pattern; ISO sequence orthology

Dopamine signaling via D2-like family of receptors engages the Galphai family of G proteins leading to inhibition of adenylyl cyclases and reduction of intracellular cAMP. Dopamine receptors 2, 3 and 4 belong to this family.

Genes annotated directly (17):
- Adcy5 (adenylate cyclase 5): ISO PMID:26468202
- Arrb1 (arrestin, beta 1): ISO PMID:21303898
- Arrb2 (arrestin, beta 2): ISO PMID:21303898
- Drd2 (dopamine receptor D2): ISO PMID:21303898
- Drd3 (dopamine receptor D3): ISO PMID:21303898
- Drd4 (dopamine receptor D4): ISO PMID:21303898
- Gnai2 (G protein subunit alpha i2): ISO PMID:24831693
- Gnao1 (G protein subunit alpha o1): ISO PMID:24831693
- Grk2 (G protein-coupled receptor kinase 2): IEP PMID:23940634; ISO PMID:21303898
- Grk3 (G protein-coupled receptor kinase 3): ISO PMID:21303898
- Grk5 (G protein-coupled receptor kinase 5): ISO PMID:21303898
- Grk6 (G protein-coupled receptor kinase 6): ISO PMID:21303898
- Rgs2 (regulator of G-protein signaling 2): ISO PMID:21303898
- Rgs4 (regulator of G-protein signaling 4): ISO PMID:21303898
- Rgs7 (regulator of G-protein signaling 7): ISO PMID:21303898
- Rgs7bp (regulator of G-protein signaling 7 binding protein): ISO PMID:21303898
- Rgs9 (regulator of G-protein signaling 9): ISO PMID:21303898

Identifier: PW:0000852
Parent terms: is a dopamine signaling pathway
